pre-mRNA binding (GO:0036002)
Caenorhabditis elegans, WormEnrichr library Coexpression Predicted GO Molecular Function 2018

Set type: genes predicted for the term from their co-expression with genes already linked to it

Genes (119):
- alg-2 (Protein argonaute-1)
- apc-11 (Anaphase-promoting complex subunit 11)
- arf-1 (ADP-ribosylation factor 1-like 2)
- ari-1.2 (RBR-type E3 ubiquitin transferase)
- asd-1 (RRM domain-containing protein)
- ash-2 (B30.2/SPRY domain-containing protein;Set1/Ash2 histone methyltransferase complex subunit ash-2)
- atf-6 (Transcription factor atf-6 homolog)
- atg-18 (Autophagy-related protein 18)
- baf-1 (Barrier-to-autointegration factor 1)
- bub-3 (Mitotic checkpoint protein bub-3)
- cam-1 (Tyrosine-protein kinase receptor cam-1)
- cap-2 (F-actin-capping protein subunit beta)
- ccch-5 (C3H1-type domain-containing protein)
- cdc-25.2 (M-phase inducer phosphatase;M-phase inducer phosphatase cdc-25.2)
- cdk-4 (Cyclin-dependent kinase 4 homolog)
- cdl-1 (Histone RNA hairpin-binding protein)
- cdt-1 (CDT1 Geminin-binding domain-containing protein)
- cec-4 (Chromo domain-containing protein cec-4)
- ceh-20 (Homeobox protein ceh-20)
- ceh-21 (Homeobox protein ceh-21)
- ceh-39 (Homeobox protein ceh-39)
- cfim-1 (Cleavage and polyadenylation specificity factor subunit 5)
- cfz-2 (Frizzled-2)
- chd-3 (Chromodomain-helicase-DNA-binding protein 3 homolog)
- cht-1 (putative endochitinase)
- cks-1 (Cyclin-dependent kinases regulatory subunit)
- cst-1 (Serine/threonine-protein kinase cst-1 37kDa subunit)
- cul-1 (Cullin-1)
- cyb-1 (G2/mitotic-specific cyclin-B1)
- cyb-3 (G2/mitotic-specific cyclin-B3)
- dhhc-1 (Palmitoyltransferase)
- dpff-1 (Zinc finger protein dpff-1)
- dpy-27 (Chromosome condensation protein dpy-27)
- dpy-30 (Dosage compensation protein dpy-30)
- ebax-1 (SWIM-type domain-containing protein)
- egl-18 (Putative transcription factor egl-18)
- elof-1 (Transcription elongation factor 1 homolog)
- elt-1 (GATA-type domain-containing protein;Transcription factor elt-1)
- epg-6 (Ectopic P granules protein 6)
- epg-7 (Autophagy-related protein 11 C-terminal domain-containing protein)
- eya-1 (Protein phosphatase eya-1)
- F40F4.7 (N-terminal methionine N(alpha)-acetyltransferase NatE)
- flh-1 (FLYWCH transcription factor 1)
- flh-3 (FLYWCH transcription factor 3)
- fox-1 (Sex determination protein fox-1)
- garr-1 (putative H/ACA ribonucleoprotein complex subunit 1-like protein)
- gsp-2 (Serine/threonine-protein phosphatase PP1-beta)
- ham-3 (SWI/SNF chromatin-remodeling accessory subunit 1)
- hda-3 (Histone deacetylase)
- his-72 (Histone H3.3 type 2)
- hlh-2 (Helix-loop-helix protein hlh-2)
- hlh-3 (Helix-loop-helix protein 3)
- hmg-1.2 (High mobility group protein 1.2)
- hrpa-1 (Heterogeneous nuclear ribonucleoprotein A1)
- hst-6 (Heparan-sulfate 6-O-sulfotransferase)
- htz-1 (Histone H2A.V)
- inx-2 (Innexin-2)
- inx-3 (Innexin-3)
- jmjd-2 (Lysine-specific demethylase 4)
- let-418 (Protein let-418)
- lin-53 (putative histone-binding protein lin-53)
- lsm-4 (putative U6 snRNA-associated Sm-like protein LSm4)
- lsy-2 (Zinc finger protein lsy-2)
- lsy-22 (STI1 domain-containing protein)
- mdt-18 (Mediator of RNA polymerase II transcription subunit 18)
- mec-8 (RRM domain-containing protein)
- mig-2 (Ras-related C3 botulinum toxin substrate 1;Signal recognition particle protein)
- ned-8 (Ubiquitin-like protein NEDD8)
- nono-1 (NOPS domain-containing protein;RRM domain-containing protein)
- nrde-3 (Nuclear RNAi defective-3 protein)
- orc-2 (Origin recognition complex subunit 2)
- pak-1 (Serine/threonine-protein kinase pak-1)
- panl-3 (PAN2-PAN3 deadenylation complex subunit PAN3)
- pap-1 (Poly(A) polymerase)
- pbrm-1 (Bromo domain-containing protein;HMG box domain-containing protein)
- pcn-1 (Proliferating cell nuclear antigen)
- pkn-1 (protein kinase C)
- pola-1 (DNA polymerase)
- R02C2.1 (Protein kinase domain-containing protein)
- ran-1 (GTP-binding nuclear protein ran-1)
- rgs-7 (C2 domain-containing protein;RGS domain-containing protein;Regulator of G-protein signaling rgs-7)
- rnp-3 (RRM domain-containing protein)
- rnp-4 (RNA-binding protein rnp-4)
- rnp-7 (U1 small nuclear ribonucleoprotein 70 kDa)
- rpa-2 (Replication protein A C-terminal domain-containing protein)
- rpb-10 (DNA-directed RNA polymerases I, II, and III subunit RPABC5)
- rpb-12 (DNA-directed RNA polymerases I, II, and III subunit RPABC4)
- rpb-6 (putative DNA-directed RNA polymerases I, II, and III subunit RPABC2)
- rpb-7 (DNA-directed RNA polymerase II subunit RPB7)
- rsp-1 (putative splicing factor, arginine/serine-rich 1)
- rsp-2 (putative splicing factor, arginine/serine-rich 2)
- rsp-3 (putative splicing factor, arginine/serine-rich 3)
- rsp-4 (putative splicing factor, arginine/serine-rich 4)
- rsp-6 (putative splicing factor, arginine/serine-rich 6)
- rsp-8 (RNA-binding protein;RRM domain-containing protein)
- saps-1 (Serine/threonine-protein phosphatase 6 regulatory subunit)
- sel-12 (Presenilin sel-12)
- sex-1 (Steroid hormone receptor family member cnr14)
- sms-2 (Phosphatidylcholine:ceramide cholinephosphotransferase 2)
- snr-1 (Small nuclear ribonucleoprotein Sm D3)
- snr-3 (Sm domain-containing protein;putative small nuclear ribonucleoprotein Sm D1)
- snrp-3 (U1 small nuclear ribonucleoprotein C)
- sop-2 (Polycomb protein sop-2;SAM domain-containing protein)
- swan-1 (WD_REPEATS_REGION domain-containing protein)
- sys-1 (Beta-catenin homolog sys-1)
- T07F10.3 (RRM domain-containing protein)
- taf-12 (Transcription initiation factor TFIID subunit 12)
- tba-1 (Tubulin alpha chain)
- tbb-2 (Tubulin beta-2 chain)
- ubc-16 (Ubiquitin-conjugating enzyme E2 W)
- ubc-18 (Ubiquitin-conjugating enzyme E2 ubc-18)
- ubc-3 (UBC core domain-containing protein;UBIQUITIN_CONJUGAT_2 domain-containing protein)
- unc-37 (Transcription factor unc-37)
- utx-1 (JmjC domain-containing protein)
- wdr-5.1 (WD repeat-containing protein wdr-5.1)
- Y48A6B.3 (Putative H/ACA ribonucleoprotein complex subunit 2-like protein)
- Y53G8AR.9 (C3H1-type domain-containing protein)
- zen-4 (Kinesin-like protein)
- ztf-11 (Zinc finger protein ztf-11)
